Set: positive regulation of RNA polymerase II transcriptional preinitiation complex assembly (GO:0045899)
Species: Drosophila melanogaster
Database: FlyEnrichr library GO Biological Process 2018
Set type: genes annotated to a Gene Ontology biological process

Genes (9):
Rpt1 Rpt2 Rpt3 Rpt3R Rpt4 Rpt4R Rpt5 Rpt6 Rpt6R
